Organism: Homo sapiens
Source: Harmonizome dataset NURSA Protein Complexes
Set type: protein complex
Association: protein-protein complex associations by identification of protein in complex recovered using IP-MS
Measurement: protein complex by immuno-precipitation followed by mass spectrometry

Genes (90):
PRPF6, EPM2A, RBM15, RFC4, ARHGEF18, SRSF1, CNOT2, CHTOP, BAZ2A, TTC21B, TRIP12, MYH8, DCD, PTPN20, EIF4A3, MRPL49, HNRNPA1, MAD1L1, DNAH5, DSG1, ACTC1, ACTB, PHF8, HSPA5, HNRNPU,
HSPA1L, CAPZB, MYL3, SYDE1, CNOT12, EFTUD2, CAPZA1, ACTN3, TPI1, CPSF6, RPS3, CNOT9, TARDBP, RPA1, FIP1L1, MATR3, TUBB, DDX17, VIM, EEF1A1, CNOT3, S100A9, RPL19, HNRNPK, PUF60,
DDB1, ACTA1, ACLY, SRRM2, BANP, CNOT10, XRCC6, PABPC1, LRRC36, RPA2, RPLP0, TUBA3E, C4B, ANKRD62, MYH7, AFG3L2, TOP2A, HNRNPM, DDX5, U2AF1, CNOT7, NUMA1, MYH3, MYH1, P4HB,
CNOT1, HSPA8, SEPTIN2, HRNR, HSPA1B, TUBA1B, HSP90AB1, KIF23, NUDT21, TAF10, PCBP2, RIF1, P3H1, CNOT11, RPS27A

Gene list: BL2222 (COL4A3BP)
